Disease: Lamb-Shaffer Syndrome
Species: Rattus norvegicus
Database: Rat Genome Database disease ontology annotations
Description: A neurodevelopmental disorder characterized by global developmental delay, intellectual disability, poor expressive speech, and mild dysmorphic facial features. (OMIM)
Identifier: DOID:9002383
Synonyms: SOX5-related condition
Parent terms: is a syndrome; is a Developmental Disabilities
Evidence codes: ISO sequence orthology

Genes annotated directly (1):
- Sox5 (SRY-box transcription factor 5): ISO from OMIM; ISO from ClinVar PMID:22290657
